# GOBP_REGULATION_OF_RAC_PROTEIN_SIGNAL_TRANSDUCTION

Organism: Mus musculus
Source: MSigDB 2026.2.Mm, GO biological process

regulation of Rac protein signal transduction

Members (39):
Agrn, Arap3, Arf6, Arhgap17, Arhgap24, Arhgap44, Auts2, Cadm4, Camk2d, Ccl19, Ccr7, Cdkl5, Crk, Crkl, Dag1, Dnm2, Dock2, Dok7, Dynlt1b, Fnta, Gabarap, Kbtbd6, Kbtbd7, Kras, Lama1,
Lrp4, Musk, Nf1, Ogt, Pik3cb, Pik3cg, Rasgrf1, Rtn4, Sh3bp1, Src, Ssx2ip, Stmn3, Tns3, Wnt5a

Exact source: GO:0035020
